positive regulation of steroid biosynthetic process
Homo sapiens, Harmonizome dataset GO Biological Process Annotations

Any process that increases the frequency, rate or extent of the chemical reactions and pathways resulting in the formation of steroids, compounds with a 1,2,cyclopentanoperhydrophenanthrene nucleus. (Gene Ontology, GO_0010893)

Link: http://amigo.geneontology.org/amigo/term/GO:0010893
Set type: biological process
Association: gene-biological process associations from curated gene annotations
Measurement: association by literature curation

Genes (14):
ABCG1 BMP6 TNF FGF1 SREBF1 POR WNT4 NR1D1 IGF1R IFNG IGF2 PRKAA1 CYP17A1 IL1B
